# H3K9me3 Bone Marrow Derived Mesenchymal Stem Cell Cultured Cells

Organism: Homo sapiens
Source: Enrichr library Epigenomics Roadmap HM ChIP-seq
Set type: genes marked by a histone modification in a cell type, from ChIP-seq
Resource: http://www.roadmapepigenomics.org/

Genes (210):
ACOXL, ACTN2, ALX1, AP1G1, APPBP2, ARCN1, ARHGAP39, ARMCX5, ARMCX5-GPRASP2, ARPC4, ASXL3, ATG13, ATG4A, ATP10D, ATP6V1A, AZI2, BIRC8, BPIFA2, BTAF1, CBR1, CCDC166, CCNH, CCNI, CDC26, CDR1,
CETN2, CHMP1B, CITED2, CLK1, CLVS2, CNBD1, COPA, CPXM1, CREB1, CSTF2T, CUL5, CWF19L1, CYP2C18, CYP2C19, CYP2C9, DDX17, DDX5, DEFB110, DMRT3, DPM1, DSC1, DSC3, EIF1, EMP1, ETF1,
FAAH, FABP6, FEN1, FOXI3, FOXR2, G6PD, GHITM, GHSR, GIMAP4, GLA, GPR174, GPRASP2, GRXCR1, GTF3C1, HARBI1, HNRNPH2, HNRNPK, HOXD10, HOXD3, HUWE1, ICA1, IER3, IP6K2, JUN, KCNA3,
KCNJ3, KCTD10, KCTD16, KDM3A, KDM3B, KIF2B, KIR2DL1, KIR2DL2, KIR2DL3, KIR2DL4, KIR2DL5A, KIR2DL5B, KIR2DP1, KIR2DS1, KIR2DS2, KIR2DS3, KIR2DS4, KIR2DS5, KIR3DL1, KIR3DL2, KIR3DL3, KIR3DP1, KIR3DS1, KLF14, KRTAP12-2,
KRTAP12-3, KRTAP2-1, KRTAP2-2, KRTAP2-3, KRTAP2-4, LRG1, LRIF1, LRRC59, MAGEB16, MAGEB18, MARCKS, MIR154, MIR411, MIR9-2, MIRLET7I, MMADHC, MOCS3, MORF4L1, NAA50, NCSTN, NFX1, NKX2-3, NKX2-6, NLRP4, NOS3,
NSDHL, OGT, OLIG1, OR2AT4, OR2T1, OR2T29, OR2T4, OR2T5, OR4N2, OR4N4, OR4N4C, OR5AP2, ORC1, PAPOLB, PAX9, PCDHA10, PCDHGA7, PGK1, PGK2, PLCZ1, PNRC2, POMC, POMP, PRPF38A, PRPF4,
PRPS2, PSMD10, PTX3, RAPH1, RBM7, RFX3, RGS6, RHOA, RMI1, RPL21, RPL27A, RPL36A, RPL37, RPL4, SEC31A, SHMT2, SIRPB1, SIRPG, SNHG5, SNURF, SPAG6, SPATA19, SRP19, SSTR1, STAM,
SYCP2L, SYT13, TADA3, TBX5, TCF21, TCHH, TCTA, TDG, TFPI, THBS4, TM9SF4, TNFSF11, TPR, TRIM36, TSC22D2, TUG1, UBE3B, UCP1, VIPR2, WSB1, XBP1, XIAP, YIPF5, ZC3H15, ZMPSTE24,
ZMYM6, ZNF207, ZNF280B, ZNF486, ZNF506, ZNF518A, ZNF679, ZNF722, ZNF735, ZWILCH
